Organism: Canis lupus familiaris
Source: Gene Ontology annotations
Aspect: cellular component
Evidence codes: IEA electronic annotation

Genes annotated directly (3):
- PICK1 (protein interacting with PRKCA 1): located in, IEA
- VPS26B (VPS26, retromer complex component B): is active in, IEA
- SNX27 (sorting nexin 27): is active in, IEA

Further genes annotated to more specific terms (1):
- GRIPAP1 (GRIP1 associated protein 1)

GO term: postsynaptic early endosome
An early endosome of the postsynapse. It acts as the major sorting station on the endocytic pathway, targeting neurotransmitter receptors for degregation or recycling.
Identifier: GO:0098842
Parent terms: is a early endosome; is a postsynaptic endosome
Child terms with annotated genes: postsynaptic early endosome membrane (1)
